GO term: nuclear mRNA surveillance of spliceosomal pre-mRNA splicing
Species: Rattus norvegicus
Database: Gene Ontology annotations
Description: The set of processes involved in identifying and degrading incorrectly spliced pre-mRNAs within the nucleus.
Identifier: GO:0071030
Synonyms: nuclear mRNA quality control of incorrectly spliced pre-mRNA; nuclear RNA catabolic process of incorrectly spliced pre-mRNA
Parent terms: is a nuclear mRNA surveillance
Aspect: biological process
Evidence codes: IBA biological aspect of ancestor

Genes annotated directly (2):
- Magoh (mago homolog, exon junction complex subunit): involved in, IBA
- Magohb (mago homolog B, exon junction complex subunit): involved in, IBA
